nutrition disease
Homo sapiens, DISEASES (Jensen lab), knowledge channel; confidence from 1 to 5

An acquired metabolic disease that is characterized by an insufficient intake of food or of certain nutrients, by an inability of the body to absorb and use nutrients, or by overconsumption of certain foods.

Identifier: DOID:374
Synonyms: Nutritional Disorder; nutritional disorders; Nutrition Disorder; nutrition disorders
Parent terms: is a acquired metabolic disease; is a Nutritional and Metabolic Diseases
Child terms with annotated genes: overnutrition (68); Malnutrition (12)

Genes annotated directly: confidence 4, UniProtKB-KW (66):
- ADCY3 (adenylate cyclase 3)
- ADIPOQ (adiponectin, C1Q and collagen domain containing)
- ADRB3 (adrenoceptor beta 3)
- AFF4 (ALF transcription elongation factor 4)
- AGRP (agouti related neuropeptide)
- ALMS1 (ALMS1 centrosome and basal body associated protein)
- ARL6 (ARF like GTPase 6)
- ASIP (agouti signaling protein)
- BBIP1 (BBSome interacting protein 1)
- BBS1 (Bardet-Biedl syndrome 1)
- BBS10 (Bardet-Biedl syndrome 10)
- BBS12 (Bardet-Biedl syndrome 12)
- BBS2 (Bardet-Biedl syndrome 2)
- BBS4 (Bardet-Biedl syndrome 4)
- BBS5 (Bardet-Biedl syndrome 5)
- BBS7 (Bardet-Biedl syndrome 7)
- BBS9 (Bardet-Biedl syndrome 9)
- CARTPT (CART prepropeptide)
- CCDC28B (coiled-coil domain containing 28B)
- CELA2A (chymotrypsin like elastase 2A)
- CEP19 (centrosomal protein 19)
- CEP290 (centrosomal protein 290)
- CFAP418 (cilia and flagella associated protein 418)
- CNR1 (cannabinoid receptor 1)
- CPE (carboxypeptidase E)
- DYRK1B (dual specificity tyrosine phosphorylation regulated kinase 1B)
- EIF2S3 (eukaryotic translation initiation factor 2 subunit gamma)
- ENPP1 (ectonucleotide pyrophosphatase/phosphodiesterase 1)
- ENPP2 (ectonucleotide pyrophosphatase/phosphodiesterase 2)
- FTO (FTO alpha-ketoglutarate dependent dioxygenase)
- GNAS (GNAS complex locus)
- HDAC8 (histone deacetylase 8)
- IFT172 (intraflagellar transport 172)
- IFT27 (intraflagellar transport 27)
- IFT74 (intraflagellar transport 74)
- INPP5E (inositol polyphosphate-5-phosphatase E)
- KIDINS220 (kinase D interacting substrate 220)
- KIF7 (kinesin family member 7)
- LAS1L (LAS1 like ribosome biogenesis factor)
- LEP (leptin)
- LEPR (leptin receptor)
- LIPE (lipase E, hormone sensitive type)
- LZTFL1 (leucine zipper transcription factor like 1)
- MAGEL2 (MAGE family member L2)
- MC4R (melanocortin 4 receptor)
- MKKS (MKKS centrosomal shuttling protein)
- MKS1 (MKS transition zone complex subunit 1)
- MRAP2 (melanocortin 2 receptor accessory protein 2)
- NR0B2 (nuclear receptor subfamily 0 group B member 2)
- NTRK2 (neurotrophic receptor tyrosine kinase 2)
- PCSK1 (proprotein convertase subtilisin/kexin type 1)
- PNPLA3 (patatin like domain 3, 1-acylglycerol-3-phosphate O-acyltransferase)
- POMC (proopiomelanocortin)
- PPARG (peroxisome proliferator activated receptor gamma)
- RETN (resistin)
- SDCCAG8 (SHH signaling and ciliogenesis regulator SDCCAG8)
- SLC6A14 (solute carrier family 6 member 14)
- TMEM67 (transmembrane protein 67)
- TRIM32 (tripartite motif containing 32)
- TTC21B (tetratricopeptide repeat domain 21B)
- TTC8 (tetratricopeptide repeat domain 8)
- TUB (TUB bipartite transcription factor)
- UCP1 (uncoupling protein 1)
- UCP3 (uncoupling protein 3)
- VPS13B (vacuolar protein sorting 13 homolog B)
- WDPCP (WD repeat containing planar cell polarity effector)

Further genes annotated to more specific terms (14):
- AANAT (aralkylamine N-acetyltransferase)
- CBS (cystathionine beta-synthase)
- CYP27B1 (cytochrome P450 family 27 subfamily B member 1)
- CYP2R1 (cytochrome P450 family 2 subfamily R member 1)
- MMADHC (metabolism of cobalamin associated D)
- MTHFR (methylenetetrahydrofolate reductase)
- MTR (5-methyltetrahydrofolate-homocysteine methyltransferase)
- MTRR (5-methyltetrahydrofolate-homocysteine methyltransferase reductase)
- OCA2 (OCA2 melanosomal transmembrane protein)
- SLC19A2 (solute carrier family 19 member 2)
- SLC46A1 (solute carrier family 46 member 1)
- TCN2 (transcobalamin 2)
- TRPM6 (transient receptor potential cation channel subfamily M member 6)
- TTPA (alpha tocopherol transfer protein)
